Organism: Mus musculus
Source: miEAA, GO Annotations indirect mature

microRNAs (19):
- mmu-miR-320-3p
- mmu-miR-297b-3p
- mmu-miR-324-3p
- mmu-miR-362-3p
- mmu-miR-9-5p
- mmu-miR-466a-3p
- mmu-miR-466e-3p
- mmu-miR-467g
- mmu-miR-466o-3p
- mmu-miR-466m-3p
- mmu-miR-329-3p
- mmu-miR-466f-3p
- mmu-miR-466n-3p
- mmu-miR-144-3p
- mmu-miR-466d-3p
- mmu-miR-425-5p
- mmu-miR-466i-3p
- mmu-miR-669m-3p
- mmu-miR-30e-5p

microRNA set: chemorepulsion of axon (GO:0061643)
